Pathway: autoimmune thyroiditis pathway
Species: Homo sapiens
Database: Rat Genome Database Pathway Ontology annotations
Description: Autoimmune thyroid disease (AITD) groups several conditions that are generally relatively mild but that can progress to serious symptoms.
Identifier: PW:0001024
Synonyms: AITD pathway; autoimmune thyroid disease pathway
Parent terms: is a immune system disease pathway
Evidence codes: IEA electronic annotation

Genes annotated directly: IEA from KEGG (52):
CD86, IFNA17, HLA-G, HLA-DMB, PRF1, HLA-DRB5, HLA-DPA1, TPO, FAS, HLA-F, CD28, HLA-DPB1, IFNA14, CD80, HLA-DOB, HLA-E, HLA-DQB1, HLA-DRB1, IFNA6, HLA-DRA, IL4, IFNA7, HLA-B, GZMB, IFNA10,
HLA-A, HLA-DRB4, TSHR, HLA-DOA, IFNA21, CD40, CD40LG, IFNA2, FASLG, HLA-DQA1, IL5, HLA-DMA, HLA-C, CTLA4, IFNA8, IFNA1, IFNA16, CGA, TG, IL10, IFNA4, IFNA5, HLA-DQA2, HLA-DRB3, TSHB,
IL2, IFNA13
